Phenotype: decreased spongiotrophoblast cell number
Species: Mus musculus
Database: Mouse Genome Informatics, Mammalian Phenotype annotations of single-gene genotypes
Description: reduction in the number of trophoblast cells that arise in the junctional zone of the placenta
Identifier: MP:0030989
Synonyms: reduced spongiotrophoblast cell number
Parent terms: is a abnormal spongiotrophoblast cell morphology

Genes whose perturbation gives this phenotype (11):
- Alkbh1 (alkB homolog 1, histone H2A dioxygenase): Alkbh1<tm1.1Lpkn>/Alkbh1<tm1.1Lpkn> PMID:18163532
- Ascl2 (achaete-scute family bHLH transcription factor 2): Ascl2<tm1.1Nagy>/Ascl2<+> PMID:10495277
- Ddx3x (DEAD box helicase 3, X-linked): Ddx3x<tm1.2Lyou>/Ddx3x<+> PMID:27179789
- Hand1 (heart and neural crest derivatives expressed 1): Hand1<tm1Jcc>/Hand1<tm2.1Jcc> PMID:23911935; Hand1<tm2.1Jcc>/Hand1<tm2.1Jcc> PMID:23911935
- Ldoc1 (regulator of NFKB signaling): Ldoc1<tm1.1Tmki>/Ldoc1<tm1.1Tmki> PMID:25468940; Ldoc1<tm1.1Tmki>/Y PMID:25468940
- Mecr (mitochondrial trans-2-enoyl-CoA reductase): Mecr<tm1.1(fabI)Akast>/Mecr<tm1.1(fabI)Akast> PMID:28369354
- Ncoa6 (nuclear receptor coactivator 6): Ncoa6<tm1Jxu>/Ncoa6<tm1Jxu> PMID:12368298
- Pcgf6 (polycomb group ring finger 6): Pcgf6<tm1.2Hko>/Pcgf6<tm1.2Hko> PMID:28304275
- Socs3 (suppressor of cytokine signaling 3): Socs3<tm1Wsa>/Socs3<tm1Wsa> PMID:11481489
- Sp3 (trans-acting transcription factor 3): Sp3<tm1Sus>/Sp3<tm1Sus> PMID:17584888
- Tlk2 (tousled-like kinase 2 (Arabidopsis)): Tlk2<tm1.2Strc>/Tlk2<tm1.2Strc> PMID:28708136
